Gene list: intermediate part of r5B
Species: Mus musculus
Database: Enrichr library Allen Brain Atlas
Set type: genes expressed above or below the brain average in a brain structure
Resource: http://www.brain-map.org/

Up-regulated or higher (301):
A1bg, Abhd10, Acadm, Acbd3, Actr5, Adamdec1, Adamtsl2, Adamtsl4, Agr2, Agr3, Agtr2, Aicda, Akap7, Aldh1a3, Alx1, Angpt4, Ankrd44, Apcs, Apob, Apobr, Armcx5, Aspg, Atp8b1, Atpsckmt, Barx2,
Bbs5, Bcar1, Bcl10, Bcl2, Bend3, Blmh, Bmp8a, Bpifb1, Brca2, Btd, C12ORF65, C16ORF86, C1ORF158, C1ORF68, C2ORF72, C4ORF19, Calhm4, Capza3, Casp8ap2, Catsper2, Ccdc125, Ccdc18, Ccdc8, Cd180, Cd83,
Cda, Ceacam20, Cftr, Chaf1a, Chaf1b, Chek1, Chm, Chrna1, Cldn12, Clrn3, Cnot6, Coq7, Cpap, Cpxm1, Crbn, Crebzf, Crybg2, Crygs, Csgalnact2, Csta1, Ctrc, Cxcl5, Cyp2s1, Cyp7a1, Cytl1,
Dck, Dcp1b, Dennd2c, Derl3, Dip2c, Dis3l, Dmbt1, Dock5, Dsc2, Elf4, Ermp1, ERVFRD-1, Esrrb, Fam170b, Fan1, Fbxl7, Fbxo17, Fggy, Fndc8, Fshb, Galc, Galnt1, Galntl5, Gbp2, Gcsh,
Ggct, Ghrh, Gjb3, Gkap1, Glb1, Gpha2, Gphb5, Gpr37, Grhpr, Grk4, Gstm1, Gsx2, Gtf2e1, Gtse1, H1f2, Hmox1, Hmx1, Hpf1, Hpx, Hrh1, Hspg2, Ifng, Ifnk, Il22ra1, Il4,
Impg1, Incenp, Inhbb, Insl5, Insl6, Ints4, Isca2, Kank4, Kat5, Kcna3, Kdm5d, KIAA1324L, Kif12, Klf1, Klhl15, Klhl32, Krt16, Lcn9, Lcorl, Lin9, Lrrc27, Lrrc46, Lrrc69, Lrrc8c, Mb,
Mbnl1, Micall2, Mospd3, Mrgprf, Mrpl22, Mrpl35, Msgn1, Msto1, Myo3b, Napsa, Nbeal2, Ndst2, Ndufaf2, Neurod4, Nhlh1, Nhlrc1, Nmrk1, Nodal, Nsun4, Nudt21, Oasl2, Ocm, Or10v1, Pabir2, Pcbd2,
Pcdha2, Pcdhac1, Pcdhb1, Pdzd7, Pgghg, Pgm3, Phospho2, Phox2a, Pilrb1, Pkd2l1, Pkmyt1, Plac8, Plac8l1, Pld1, Plxna3, Ppip5k2, Ppl, Ppy, Prdm5, Prodh2, Prrx2, Prss22, Prss42, Psapl1, Ptk6,
Ptprt, Pycr2, Pycr3, Qprt, Rab30, Rbbp5, Rel, Rfxank, Rhag, Rhoj, Rida, Rnf128, Rnf222, Rpp40, Rtn4ip1, Samd11, Scaper, Scn7a, Selp, Shcbp1, SIGLEC8, Skp2, Slc12a7, Slc16a12, Slc1a7,
Slc38a4, Slc39a13, Snrpd3, Sord, Spn, Spryd4, St8sia4, Stat1, Steap4, Stk24, Stk3, Styxl2, Sv2c, Syce2, Taok2, Tarm1, Tbc1d2b, Tbx15, Tbx21, Tbxas1, Tc2n, Tchhl1, Tfpi, Tgfb1i1, Tgm5,
Thrsp, Tjp3, Tll1, Tlx2, Tm7sf2, Tmed1, Tmem17, Tmem171, Tmem190, Tmem192, Tmem207, Tmprss11a, Tmprss12, Tmtc3, Tnfrsf14, Tonsl, Traf3, Traf7, Trim36, Trim8, Trpm6, Tsku, Ttbk1, Ttc9c, Ttf2,
Tube1, Tyw3, Ucp3, Upf2, Usp39, Usp42, Usp50, UTP14C, Wnt4, Xrra1, Yars1, Yes1, Zbtb41, Zcchc17, Zcwpw1, Zfp112, Zfp3, Zfp423, Zfp503, Zfx, Zkscan6, ZNF275, ZNF665, Zscan29, Zscan30,
Zswim7

Down-regulated or lower (300):
Abca9, Acbd7, Ccr10, Actrt2, Agbl5, AKR1C4, Alox12b, Amotl2, Ano1, Anpep, Areg, Arhgap45, Arl13b, Armc3, Astn1, Atn1, Atp6v1e2, Atp7a, Axin2, B2m, Bicdl2, Bmp2k, C10ORF54, C15ORF41, C1ORF111,
C1ORF189, C1qtnf3, C3ORF70, Cacna1g, Calcrl, Camk2a, Capn13, Casp6, Ccdc57, Ccdc82, Cd200r1l, Cd300a, Cdc42bpa, Cdk5, Celf2, Cep295nl, Chrdl1, Clec4a2, Clk4, Cnbp, Cnfn, Coch, Col7a1, Commd7, Cpne2,
Cspg4, Ctdsp1, Ctxn1, Cyb561, Cybrd1, Cyria, Dbf4, Ddx5, Dhtkd1, Disp3, Dppa2, Drc5, Dsc3, DYNLT1, E2f5, Efcab9, Egfl7, Egfr, Eif2ak1, Eya1, Fbxo6, Ffar3, Fiz1, Fkbp10, Foxg1,
Foxs1, Frat2, Frem1, Frmd6, Fubp1, FUT10, Fxyd3, G2e3, Gal3st2, Gal3st3, Galr3, Gdf6, Gkn2, Gldc, Gna15, Gnb4, Gpr146, Gpr26, Gpr39, Grxcr1, Guf1, H2ac15, Hes5, Hmgn1, Hoxa3,
Hs2st1, Icos, Id4, Ifitm3, Igfbp5, Igsf9, Il17re, Il23a, Iqcf5, Itgal, Itm2c, Kcne5, Kcnk18, Kctd16, KIF4A, Krt20, Ky, Leng8, Lix1, Lman1, Lonrf3, Lpcat3, Luzp2, Ly6d, Man2c1,
Maoa, Map3k15, Matcap1, Med25, Mei1, Mesp1, Metap2, Mfap3, Mgat4c, Mgst2, Mmd, Mmp14, Mov10, Mpp3, Mrpl14, Muc15, Nmi, Myo1h, Nat14, Ncaph, Nckap1l, Ndp, Ndufb11, Nedd4l, Nnat,
Noc4l, Npy1r, Nr3c1, Ntn1, Nup88, Olfml3, Opn4, Or10p1, Or14j1, Or1q1, Or4e2, Or51b6, Or8i2, Pcdha3, Pcdha4, Pcdhga10, Pcdhga8, Pcdhga9, Pcdhgb5, Pck1, Pdlim5, Pdxp, Pdzrn3, Per2, Pfkfb4,
Phf8, Phka1, Pik3r6, Pitx2, Pkdrej, Plagl1, Plek, Plxnb2, Plxnc1, Pole, Polr2d, Popdc1, Pou2f2, Ppm1m, Prkcg, Prkg1, Prr15l, Prr3, Ptpn2, Ptpra, Ptpro, Ptprz1, Rab21, Rac2, Raver2,
Rcn1, Rdh16, Rdh5, Reln, Rfc5, Rgr, Rims3, Rims4, Cck, Ripor2, Rnf5, Rorb, Rpl21, Rs1, Rsph4a, Sars2, Saxo2, Saxo6, Scn2a, Scn3a, Scube2, Sdc3, Sec61a1, Septin12, Spic,
Serpinb9, Sfxn1, Sgms2, Shisa5, Slc17a9, Rfc1, Slc22a3, Slc22a6, Slc25a38, Slc44a5, Slc46a3, Slc66a1, Slc7a11, Smad2, Smarca1, Sobp, Sp4, Spag8, Sqor, Srgap1, Sstr1, St14, Strc, Sugp2, Syne2,
Synpr, Syt5, Tac1, Tcap, Tceal7, Tcp11l2, Polk, Tes, Ticam2, Tlr7, Tmc8, Tmem100, Tmem196, Tmem202, Tmem232, Tmem47, Tmprss11e, Tnfrsf18, Tnfrsf1a, Tom1l1, Tram1, Trem2, Trim45, Tsga10ip, Ttpa,
Ttyh1, Uggt2, Unc45a, Unc5d, Unk, Upk1a, Usp24, Usp26, Ust, Vps45, Zbtb37, Zbtb8b, Zer1, Zfp14, Zfp287, Zfp467, Zfp57, Zic1, Zmat1, Zmynd11, ZNF408, ZNF43, ZNF613, ZNF91, Zp2
